# MP_ABNORMAL_ATRIOVENTRICULAR_VALVE_DEVELOPMENT

Organism: Mus musculus
Source: MSigDB 2026.2.Mm, Mammalian Phenotype Ontology

anomaly in the progression of an atrioventricular valve over time, from its formation to the mature structure

Members (5):
Igf2r Nfatc1 Myh10 Hbegf Erbb3

Exact source: MP:0031550
